Organism: Drosophila melanogaster
Source: Gene Ontology annotations
Aspect: biological process
Evidence codes: IBA biological aspect of ancestor; IMP mutant phenotype

Genes annotated directly (3):
- Galphao (G protein alpha subunit o): involved in, IMP PMID:15652486
- Wnt4 (Wnt oncogene analog 4): involved in, IMP PMID:16369482
- wntD (wnt inhibitor of Dorsal): involved in, IMP PMID:22069480

Genes annotated directly: involved in, IBA (4):
fz, fz2, fz3, fz4

Further genes annotated to more specific terms (1):
Vang

GO term: non-canonical Wnt signaling pathway
A type of Wnt signaling pathway in which Wnt binding to its receptor on the surface of a target cell results in the by propagation of the molecular signals via effectors other than beta-catenin.
Identifier: GO:0035567
Synonyms: beta-catenin-independent Wnt receptor signaling pathway; non-canonical Wnt receptor signaling pathway; non-canonical Wnt receptor signalling pathway; non-canonical Wnt-activated signaling pathway
Parent terms: is a Wnt signaling pathway
Child terms with annotated genes: Wnt signaling pathway, planar cell polarity pathway (1); Frizzled Nuclear Import pathway (1)
